Organism: Escherichia coli K-12
Source: Gene Ontology annotations
Aspect: molecular function
Evidence codes: IEA electronic annotation

Genes annotated directly (1):
- pepQ (Xaa-Pro dipeptidase): enables, IEA

GO term: phosphoric triester hydrolase activity
Catalysis of the hydrolysis of a phosphoric triester.
Identifier: GO:0016795
Parent terms: is a phosphoric ester hydrolase activity
